WIZ (WIZ zinc finger)
Homo sapiens, ChEA3 tissue library, retina

Content: genes co-expressed with the factor in samples of this tissue

Co-expressed genes (300):
STRN4, PPP6R1, SCAF1, SETD1A, LASP1, CANT1, CSK, CSNK1D, REXO1, P4HB, MAP2K7, GNA11, MLF2, SHKBP1, RAPGEF1, GNB2, KHSRP, ZNF865, SAMD4B, CDC42EP1, DAG1, ANKRD52, SEC61A1, KMT2B, RNF26,
ARHGAP23, SBF1, ZNF213, MED15, PRR12, SLC38A12, TMEM259, PPP1R9B, HCFC1, PCNX3, SEC16A, MBOAT7, ZDHHC8, DDA1, PKN1, RAVER1, RAB5C, LRP10, RELA, RNPEPL1, CDR2L, ZNF628, GATAD2A, MED26, SELENON,
ARHGDIA, CHERP, ZDHHC3, HDLBP, PRRC2A, FGD1, MED25, MAP7D1, TICAM1, RFNG, RAB11FIP5, SH3GL1, STK11, GLIS2, MAPKAPK2, FLII, SLC35C1, DCAF15, MAP1S, SAMD10, HDAC10, LZTR1, RFX1, SPATC1L, SYDE1,
LMF2, ZNF579, EIF4G1, PIEZO1, SIRT6, ENTREP3, AP2A1, VARS1, TRABD, TMEM121, SIN3B, YIPF2, UPF1, PNKP, BCL9L, BRD4, ANXA11, INTS1, DAZAP1, PSMD3, LRFN3, PLEKHM2, WWC3, SLC16A13, MAPK7,
AKT1S1, FLNC, XPO6, STAU1, NCLN, INPPL1, POFUT2, EPN1, COPG1, COASY, SKI, SYMPK, CAPN1, ANKRD11, TMEM86B, SF3A2, MLLT1, SLC25A39, PRKCSH, DAP, CALU, PTPN23, MARK2, AGRN, CIZ1,
PSME3, MEN1, EMD, BCKDK, DGKZ, MYADM, HSF1, BCAR1, FURIN, CASKIN2, BAHD1, CARM1, PTPN1, ABHD12, ERCC2, GPC1, ELF4, PLBD2, TMUB1, FAM174C, SLC10A3, AHDC1, CAPZB, AP3D1, CCDC61,
ATG2A, CALR, DMPK, CTB-50L17.10, RHBDF1, STARD3, SH2B1, HECTD3, RRAS, ZDHHC7, MYPOP, MYO1C, RAI1, UBFD1, PTBP1, PPARD, C11orf24, ARF1, VAMP3, IQGAP1, ZYX, ABHD17A, SLC35A2, CPTP, RAB8A,
TYK2, MLEC, MAEA, ATG9A, SDF4, FASN, MAPRE1, SRC, PLPPR2, MAP2K2, CYB5R3, LAMP1, FBXL19, SMPD4, GRB2, SIX5, GIT1, MBD3, POLDIP2, RER1, MYL12B, NFIC, MGRN1, GRAMD1A, ZNF598,
KIAA2013, ZBTB42, MGAT4B, JOSD2, MAP2K3, C19orf47, SURF4, CHTF8, SAMD1, RASSF3, ZSWIM9, DPP9, RAC1, MCOLN1, TFE3, LGALS2, TMEM102, HLA-A, SLC38A10, NME4, EHD1, MIEN1, UBE2J2, CDC42BPB, CTDNEP1,
PIGQ, SLC75A1, SLC7A1, BCR, GIPC1, PIK3CD, PGAP6, FOSL2, HLA-C, DGCR2, SORBS3, SLC9A1, GFUS, ARPC2, JOSD1, FZR1, TRIP6, DGKQ, ILK, CSNK1G2, SEPTIN9, NUP62, CAMTA2, ZNF703, PRKD2,
FBXW5, C17orf100, ATXN7L3, KIF1C, PNPLA6, ASB6, GGN, ZNF524, CBX6, WDR1, PLEC, TRAF7, ADAT3, AUP1, AGPAT2, TCF3, HSPB1, TTYH3, MVB12A, POLR2E, FZD2, MEF2B, TLN1, NCOR2, NOMO1,
MTX1, COMT, R3HDM4, MAN2B1, RAD23A, DDOST, CTNNA1, TMEM256-PLSCR3, GPAT3, LARP1, PCBP1, CBARP, TESK1, SF3B4, TAF6, MEX3D, PIGT, ACTL10, CHPF2, TLNRD1, PPM1F, PALLD, TRIM28, ASCC2, PCGF2
